Organism: Homo sapiens
Source: Gene Ontology annotations
Aspect: molecular function
Evidence codes: IEA electronic annotation; TAS traceable author statement

Genes annotated directly (2):
- IL3 (interleukin 3): enables, TAS PMID:2544122; IEA
- RNF41 (ring finger protein 41): enables, IEA

GO term: interleukin-3 receptor binding
Binding to an interleukin-3 receptor.
Identifier: GO:0005135
Parent terms: is a cytokine receptor binding; is a growth factor receptor binding
